host-mediated perturbation of viral process
Arabidopsis thaliana, Gene Ontology annotations

A process in which a host organism alters or subverts a biological process being mediated by a virus with which it is infected.

Identifier: GO:0044788
Synonyms: modulation by host of viral process
Parent terms: is a host-mediated perturbation of symbiont process
Child terms with annotated genes: host-mediated activation of viral process (1)
Aspect: biological process
Evidence codes: IMP mutant phenotype

Genes annotated directly (1):
- GDU3 (glutamine dumper 3): acts upstream of or within, IMP PMID:20042021

Further genes annotated to more specific terms (1):
P58IPK
